Transcription factor: MYB77 (AT3G50060) (part 2 of 6)
Species: Arabidopsis thaliana
Database: AGRIS AtRegNet

DAP-seq targets, PMID 27203113, continued:
AT1G64255, AT1G64260, AT1G64290, AT1G64295, AT1G64330, AT1G64360, AT1G64385, AT1G64405, AT1G64450, AT1G64460, AT1G64470, AT1G64500, AT1G64510, AT1G64580, AT1G64583, AT1G64590, AT1G64600, AT1G64610, AT1G64628, AT1G64680, AT1G64710, AT1G64820, AT1G64830, AT1G64850, AT1G64870,
AT1G64880, AT1G64910, AT1G65000, AT1G65010, AT1G65030, AT1G65032, AT1G65050, AT1G65070, AT1G65090, AT1G65110, AT1G65130, AT1G65170, AT1G65180, AT1G65190, AT1G65200, AT1G65220, AT1G65240, AT1G65270, AT1G65352, AT1G65365, AT1G65385, AT1G65481, AT1G65486, AT1G65490, AT1G65541,
AT1G65560, AT1G65570, AT1G65642, AT1G65690, AT1G65710, AT1G65750, AT1G65810, AT1G65830, AT1G65850, AT1G65870, AT1G65875, AT1G65907, AT1G65920, AT1G65940, AT1G65950, AT1G65985, AT1G66000, AT1G66020, AT1G66070, AT1G66090, AT1G66100, AT1G66110, AT1G66130, AT1G66180, AT1G66190,
AT1G66210, AT1G66220, AT1G66250, AT1G66260, AT1G66290, AT1G66310, AT1G66345, AT1G66420, AT1G66430, AT1G66450, AT1G66460, AT1G66475, AT1G66480, AT1G66530, AT1G66553, AT1G66660, AT1G66690, AT1G66760, AT1G66800, AT1G66810, AT1G66820, AT1G66830, AT1G66852, AT1G66860, AT1G66880,
AT1G66890, AT1G66910, AT1G66930, AT1G66940, AT1G66990, AT1G67000, AT1G67010, AT1G67035, AT1G67050, AT1G67060, AT1G67105, AT1G67120, AT1G67130, AT1G67148, AT1G67180, AT1G67250, AT1G67270, AT1G67310, AT1G67328, AT1G67340, AT1G67365, AT1G67390, AT1G67400, AT1G67410, AT1G67420,
AT1G67430, AT1G67455, AT1G67460, AT1G67510, AT1G67530, AT1G67540, AT1G67570, AT1G67590, AT1G67600, AT1G67626, AT1G67635, AT1G67640, AT1G67645, AT1G67670, AT1G67690, AT1G67700, AT1G67750, AT1G67760, AT1G67790, AT1G67792, AT1G67800, AT1G67820, AT1G67855, AT1G67856, AT1G67910,
AT1G67920, AT1G67950, AT1G68080, AT1G68110, AT1G68140, AT1G68200, AT1G68220, AT1G68250, AT1G68260, AT1G68300, AT1G68330, AT1G68340, AT1G68350, AT1G68380, AT1G68390, AT1G68400, AT1G68410, AT1G68420, AT1G68470, AT1G68490, AT1G68500, AT1G68526, AT1G68552, AT1G68568, AT1G68570,
AT1G68580, AT1G68650, AT1G68660, AT1G68680, AT1G68780, AT1G68810, AT1G68820, AT1G68860, AT1G68872, AT1G68875, AT1G68920, AT1G68930, AT1G68935, AT1G68940, AT1G68945, AT1G68960, AT1G68970, AT1G69020, AT1G69030, AT1G69060, AT1G69090, AT1G69130, AT1G69140, AT1G69150, AT1G69160,
AT1G69170, AT1G69210, AT1G69250, AT1G69252, AT1G69280, AT1G69350, AT1G69400, AT1G69470, AT1G69485, AT1G69523, AT1G69526, AT1G69550, AT1G69570, AT1G69572, AT1G69587, AT1G69590, AT1G69610, AT1G69630, AT1G69650, AT1G69660, AT1G69680, AT1G69710, AT1G69760, AT1G69800, AT1G69828,
AT1G69840, AT1G69860, AT1G69890, AT1G69900, AT1G69910, AT1G69980, AT1G69981, AT1G69990, AT1G70000, AT1G70020, AT1G70030, AT1G70100, AT1G70110, AT1G70130, AT1G70160, AT1G70209, AT1G70220, AT1G70250, AT1G70340, AT1G70380, AT1G70420, AT1G70430, AT1G70500, AT1G70518, AT1G70550,
AT1G70570, AT1G70581, AT1G70590, AT1G70620, AT1G70640, AT1G70720, AT1G70740, AT1G70750, AT1G70770, AT1G70780, AT1G70782, AT1G70790, AT1G70810, AT1G70820, AT1G70900, AT1G70944, AT1G70949, AT1G70950, AT1G70960, AT1G70985, AT1G70990, AT1G71000, AT1G71020, AT1G71070, AT1G71090,
AT1G71110, AT1G71150, AT1G71170, AT1G71180, AT1G71280, AT1G71300, AT1G71360, AT1G71420, AT1G71430, AT1G71450, AT1G71530, AT1G71680, AT1G71690, AT1G71700, AT1G71710, AT1G71730, AT1G71828, AT1G71840, AT1G71850, AT1G71866, AT1G71870, AT1G71900, AT1G71950, AT1G71970, AT1G72010,
AT1G72070, AT1G72100, AT1G72125, AT1G72140, AT1G72141, AT1G72160, AT1G72175, AT1G72180, AT1G72200, AT1G72210, AT1G72240, AT1G72250, AT1G72270, AT1G72290, AT1G72340, AT1G72350, AT1G72410, AT1G72416, AT1G72420, AT1G72460, AT1G72480, AT1G72530, AT1G72540, AT1G72550, AT1G72570,
AT1G72580, AT1G72620, AT1G72640, AT1G72700, AT1G72780, AT1G72800, AT1G72820, AT1G72860, AT1G72900, AT1G72960, AT1G73020, AT1G73040, AT1G73066, AT1G73090, AT1G73110, AT1G73210, AT1G73230, AT1G73240, AT1G73320, AT1G73325, AT1G73340, AT1G73350, AT1G73380, AT1G73390, AT1G73400,
AT1G73430, AT1G73470, AT1G73490, AT1G73510, AT1G73580, AT1G73600, AT1G73602, AT1G73620, AT1G73655, AT1G73660, AT1G73750, AT1G73770, AT1G73820, AT1G73860, AT1G73875, AT1G73885, AT1G73890, AT1G73930, AT1G73940, AT1G73950, AT1G73970, AT1G73980, AT1G74060, AT1G74070, AT1G74120,
AT1G74130, AT1G74140, AT1G74150, AT1G74240, AT1G74330, AT1G74360, AT1G74370, AT1G74390, AT1G74400, AT1G74410, AT1G74440, AT1G74457, AT1G74458, AT1G74460, AT1G74470, AT1G74510, AT1G74620, AT1G74630, AT1G74640, AT1G74680, AT1G74730, AT1G74750, AT1G74770, AT1G74780, AT1G74840,
AT1G74860, AT1G74910, AT1G74940, AT1G74990, AT1G75000, AT1G75050, AT1G75090, AT1G75140, AT1G75170, AT1G75190, AT1G75210, AT1G75295, AT1G75360, AT1G75370, AT1G75388, AT1G75400, AT1G75460, AT1G75490, AT1G75510, AT1G75550, AT1G75570, AT1G75580, AT1G75590, AT1G75600, AT1G75610,
AT1G75620, AT1G75640, AT1G75670, AT1G75710, AT1G75720, AT1G75730, AT1G75740, AT1G75770, AT1G75800, AT1G75810, AT1G75870, AT1G75880, AT1G75891, AT1G75960, AT1G75970, AT1G75980, AT1G76000, AT1G76010, AT1G76065, AT1G76070, AT1G76140, AT1G76170, AT1G76210, AT1G76220, AT1G76230,
AT1G76240, AT1G76250, AT1G76270, AT1G76280, AT1G76290, AT1G76360, AT1G76370, AT1G76400, AT1G76405, AT1G76440, AT1G76450, AT1G76460, AT1G76510, AT1G76530, AT1G76550, AT1G76570, AT1G76580, AT1G76590, AT1G76600, AT1G76610, AT1G76620, AT1G76630, AT1G76640, AT1G76670, AT1G76700,
AT1G76720, AT1G76728, AT1G76740, AT1G76770, AT1G76780, AT1G76800, AT1G76840, AT1G76870, AT1G76878, AT1G76880, AT1G76910, AT1G76940, AT1G76970, AT1G76980, AT1G76994, AT1G77030, AT1G77060, AT1G77090, AT1G77100, AT1G77122, AT1G77131, AT1G77145, AT1G77150, AT1G77170, AT1G77190,
AT1G77200, AT1G77220, AT1G77230, AT1G77250, AT1G77260, AT1G77270, AT1G77280, AT1G77290, AT1G77330, AT1G77340, AT1G77370, AT1G77405, AT1G77420, AT1G77500, AT1G77520, AT1G77530, AT1G77570, AT1G77580, AT1G77600, AT1G77610, AT1G77640, AT1G77650, AT1G77660, AT1G77680, AT1G77682,
AT1G77700, AT1G77730, AT1G77746, AT1G77750, AT1G77770, AT1G77780, AT1G77790, AT1G77800, AT1G77840, AT1G77855, AT1G77880, AT1G77885, AT1G77890, AT1G77932, AT1G77960, AT1G77992, AT1G78010, AT1G78020, AT1G78030, AT1G78040, AT1G78060, AT1G78070, AT1G78110, AT1G78150, AT1G78170,
AT1G78172, AT1G78210, AT1G78230, AT1G78250, AT1G78265, AT1G78310, AT1G78330, AT1G78400, AT1G78410, AT1G78420, AT1G78450, AT1G78476, AT1G78500, AT1G78520, AT1G78530, AT1G78550, AT1G78640, AT1G78720, AT1G78740, AT1G78750, AT1G78760, AT1G78780, AT1G78800, AT1G78810, AT1G78820,
AT1G78830, AT1G78840, AT1G78850, AT1G78865, AT1G78880, AT1G78882, AT1G78890, AT1G78895, AT1G78910, AT1G78915, AT1G78922, AT1G78930, AT1G78990, AT1G79010, AT1G79020, AT1G79080, AT1G79100, AT1G79120, AT1G79130, AT1G79150, AT1G79160, AT1G79170, AT1G79190, AT1G79220, AT1G79245,
AT1G79420, AT1G79470, AT1G79529, AT1G79540, AT1G79570, AT1G79640, AT1G79660, AT1G79710, AT1G79720, AT1G79770, AT1G79950, AT1G80000, AT1G80060, AT1G80130, AT1G80170, AT1G80200, AT1G80220, AT1G80230, AT1G80280, AT1G80290, AT1G80320, AT1G80325, AT1G80380, AT1G80400, AT1G80440,
AT1G80450, AT1G80510, AT1G80520, AT1G80530, AT1G80570, AT1G80580, AT1G80620, AT1G80630, AT1G80690, AT1G80750, AT1G80780, AT1G80800, AT1G80810, AT1G80850, AT1G80890, AT1G80950, AT1G80970, AT1G80980, AT2G01023, AT2G01090, AT2G01175, AT2G01210, AT2G01220, AT2G01240, AT2G01250,
AT2G01260, AT2G01275, AT2G01300, AT2G01330, AT2G01400, AT2G01422, AT2G01460, AT2G01480, AT2G01540, AT2G01580, AT2G01610, AT2G01680, AT2G01690, AT2G01710, AT2G01720, AT2G01755, AT2G01780, AT2G01790, AT2G01800, AT2G01818, AT2G01820, AT2G01840, AT2G01900, AT2G01913, AT2G01920,
AT2G01973, AT2G02023, AT2G02026, AT2G02030, AT2G02050, AT2G02060, AT2G02061, AT2G02170, AT2G02190, AT2G02330, AT2G02370, AT2G02400, AT2G02430, AT2G02440, AT2G02490, AT2G02498, AT2G02515, AT2G02570, AT2G02620, AT2G02630, AT2G02690, AT2G02700, AT2G02720, AT2G02730, AT2G02750,
AT2G02770, AT2G02780, AT2G02830, AT2G02835, AT2G02870, AT2G02880, AT2G03000, AT2G03010, AT2G03110, AT2G03130, AT2G03200, AT2G03230, AT2G03240, AT2G03250, AT2G03260, AT2G03291, AT2G03300, AT2G03350, AT2G03390, AT2G03430, AT2G03460, AT2G03470, AT2G03500, AT2G03505, AT2G03510,
AT2G03550, AT2G03565, AT2G03610, AT2G03700, AT2G03740, AT2G03750, AT2G03770, AT2G03810, AT2G03821, AT2G03860, AT2G03920, AT2G03937, AT2G03955, AT2G03958, AT2G03960, AT2G04031, AT2G04042, AT2G04046, AT2G04047, AT2G04080, AT2G04090, AT2G04100, AT2G04110, AT2G04115, AT2G04170,
AT2G04190, AT2G04200, AT2G04220, AT2G04290, AT2G04300, AT2G04310, AT2G04360, AT2G04400, AT2G04420, AT2G04440, AT2G04460, AT2G04480, AT2G04490, AT2G04495, AT2G04510, AT2G04520, AT2G04540, AT2G04570, AT2G04620, AT2G04622, AT2G04680, AT2G04700, AT2G04710, AT2G04740, AT2G04750,
AT2G04770, AT2G04795, AT2G04800, AT2G04840, AT2G04910, AT2G04930, AT2G04940, AT2G05010, AT2G05020, AT2G05040, AT2G05050, AT2G05082, AT2G05110, AT2G05120, AT2G05160, AT2G05220, AT2G05270, AT2G05280, AT2G05294, AT2G05340, AT2G05350, AT2G05360, AT2G05410, AT2G05500, AT2G05510,
AT2G05540, AT2G05632, AT2G05635, AT2G05642, AT2G05680, AT2G05700, AT2G05753, AT2G05765, AT2G05770, AT2G05790, AT2G05801, AT2G05812, AT2G05830, AT2G05845, AT2G05910, AT2G05914, AT2G05920, AT2G05960, AT2G05980, AT2G06002, AT2G06020, AT2G06170, AT2G06190, AT2G06230, AT2G06235,
AT2G06380, AT2G06410, AT2G06420, AT2G06480, AT2G06540, AT2G06570, AT2G06715, AT2G06822, AT2G06830, AT2G06845, AT2G06910, AT2G06920, AT2G06985, AT2G07030, AT2G07070, AT2G07100, AT2G07160, AT2G07180, AT2G07230, AT2G07240, AT2G07260, AT2G07270, AT2G07310, AT2G07360, AT2G07400,
AT2G07486, AT2G07530, AT2G07550, AT2G07580, AT2G07704, AT2G07789, AT2G07811, AT2G08986, AT2G09388, AT2G09795, AT2G09800, AT2G09970, AT2G10000, AT2G10020, AT2G10256, AT2G10260, AT2G10340, AT2G10440, AT2G10450, AT2G10480, AT2G10520, AT2G10530, AT2G10537, AT2G10802, AT2G10931,
AT2G10950, AT2G10970, AT2G10975, AT2G10990, AT2G11010, AT2G11030, AT2G11135, AT2G11140, AT2G11190, AT2G11220, AT2G11235, AT2G11240, AT2G11345, AT2G11350, AT2G11400, AT2G11405, AT2G11410, AT2G11420, AT2G11440, AT2G11462, AT2G11510, AT2G11522, AT2G11530, AT2G11600, AT2G11610,
AT2G11640, AT2G11650, AT2G11778, AT2G11820, AT2G12160, AT2G12290, AT2G12400, AT2G12408, AT2G12461, AT2G12462, AT2G12470, AT2G12475, AT2G12500, AT2G12570, AT2G12646, AT2G12650, AT2G12660, AT2G12670, AT2G12680, AT2G12770, AT2G12890, AT2G12930, AT2G12950, AT2G12970, AT2G13110,
AT2G13115, AT2G13128, AT2G13130, AT2G13140, AT2G13142, AT2G13146, AT2G13150, AT2G13180, AT2G13272, AT2G13295, AT2G13300, AT2G13350, AT2G13363, AT2G13420, AT2G13430, AT2G13431, AT2G13469, AT2G13490, AT2G13550, AT2G13580, AT2G13690, AT2G13706, AT2G13840, AT2G13851, AT2G13900,
AT2G13910, AT2G13920, AT2G13960, AT2G13990, AT2G14045, AT2G14080, AT2G14095, AT2G14110, AT2G14115, AT2G14160, AT2G14200, AT2G14206, AT2G14220, AT2G14245, AT2G14247, AT2G14255, AT2G14280, AT2G14290, AT2G14370, AT2G14378, AT2G14450, AT2G14460, AT2G14500, AT2G14520, AT2G14550,
AT2G14600, AT2G14605, AT2G14692, AT2G14710, AT2G14760, AT2G14793, AT2G14830, AT2G14846, AT2G14850, AT2G14860, AT2G14870, AT2G14878, AT2G14910, AT2G14930, AT2G14950, AT2G14980, AT2G14990, AT2G15025, AT2G15030, AT2G15045, AT2G15060, AT2G15100, AT2G15120, AT2G15128, AT2G15130,
AT2G15160, AT2G15170, AT2G15220, AT2G15240, AT2G15260, AT2G15270, AT2G15292, AT2G15330, AT2G15340, AT2G15345, AT2G15360, AT2G15410, AT2G15440, AT2G15555, AT2G15580, AT2G15590, AT2G15630, AT2G15695, AT2G15730, AT2G15750, AT2G15760, AT2G15765, AT2G15780, AT2G15800, AT2G15815,
AT2G15850, AT2G15860, AT2G15880, AT2G15900, AT2G16005, AT2G16080, AT2G16110, AT2G16190, AT2G16200, AT2G16230, AT2G16250, AT2G16270, AT2G16290, AT2G16310, AT2G16365, AT2G16367, AT2G16385, AT2G16405, AT2G16460, AT2G16586, AT2G16594, AT2G16660, AT2G16710, AT2G16730, AT2G16750,
AT2G16760, AT2G16800, AT2G16810, AT2G16860, AT2G16870, AT2G16895, AT2G16900, AT2G16930, AT2G16940, AT2G16955, AT2G16990, AT2G17000, AT2G17020, AT2G17030, AT2G17033, AT2G17036, AT2G17055, AT2G17060, AT2G17064, AT2G17070, AT2G17080, AT2G17110, AT2G17115, AT2G17210, AT2G17300,
AT2G17410, AT2G17442, AT2G17460, AT2G17477, AT2G17490, AT2G17500, AT2G17525, AT2G17530, AT2G17540, AT2G17556, AT2G17580, AT2G17590, AT2G17630, AT2G17670, AT2G17680, AT2G17695, AT2G17710, AT2G17760, AT2G17810, AT2G17845, AT2G17860, AT2G17880, AT2G17920, AT2G17930, AT2G17960,
AT2G17970, AT2G17972, AT2G17990, AT2G18042, AT2G18070, AT2G18090, AT2G18115, AT2G18150, AT2G18162, AT2G18193, AT2G18196, AT2G18220, AT2G18240, AT2G18270, AT2G18310, AT2G18340, AT2G18370, AT2G18420, AT2G18465, AT2G18480, AT2G18490, AT2G18590, AT2G18600, AT2G18690, AT2G18720,
AT2G18721, AT2G18735, AT2G18810, AT2G18820, AT2G18830, AT2G18850, AT2G18860, AT2G18876, AT2G18890, AT2G18900, AT2G18917, AT2G18940, AT2G18969, AT2G19060, AT2G19130, AT2G19140, AT2G19150, AT2G19160, AT2G19180, AT2G19200, AT2G19210, AT2G19220, AT2G19230, AT2G19250, AT2G19260,
AT2G19270, AT2G19360, AT2G19385, AT2G19390, AT2G19400, AT2G19410, AT2G19440, AT2G19460, AT2G19540, AT2G19650, AT2G19710, AT2G19730, AT2G19750, AT2G19780, AT2G19790, AT2G19802, AT2G19803, AT2G19806, AT2G19850, AT2G19870, AT2G19880, AT2G19910, AT2G19920, AT2G19930, AT2G19940,
AT2G19980, AT2G20030, AT2G20050, AT2G20060, AT2G20080, AT2G20100, AT2G20110, AT2G20170, AT2G20210, AT2G20230, AT2G20250, AT2G20280, AT2G20330, AT2G20350, AT2G20380, AT2G20400, AT2G20410, AT2G20420, AT2G20560, AT2G20562, AT2G20590, AT2G20620, AT2G20690, AT2G20720, AT2G20721,
AT2G20784, AT2G20835, AT2G20970, AT2G21010, AT2G21040, AT2G21080, AT2G21100, AT2G21160, AT2G21190, AT2G21210, AT2G21220, AT2G21230, AT2G21235, AT2G21237, AT2G21250, AT2G21290, AT2G21300, AT2G21350, AT2G21390, AT2G21430, AT2G21440, AT2G21480, AT2G21500, AT2G21530, AT2G21560,
AT2G21570, AT2G21640, AT2G21680, AT2G21720, AT2G21725, AT2G21727, AT2G21830, AT2G21860, AT2G21895, AT2G21905, AT2G21920, AT2G21960, AT2G21990, AT2G22080, AT2G22088, AT2G22100, AT2G22120, AT2G22122, AT2G22160, AT2G22200, AT2G22230, AT2G22320, AT2G22335, AT2G22370, AT2G22380,
AT2G22425, AT2G22426, AT2G22460, AT2G22482, AT2G22510, AT2G22520, AT2G22530, AT2G22590, AT2G22600, AT2G22610, AT2G22620, AT2G22650, AT2G22660, AT2G22690, AT2G22730, AT2G22750, AT2G22760, AT2G22795, AT2G22802, AT2G22805, AT2G22807, AT2G22880, AT2G22890, AT2G22900, AT2G22905,
AT2G22941, AT2G22960, AT2G23020, AT2G23040, AT2G23060, AT2G23067, AT2G23070, AT2G23110, AT2G23120, AT2G23142, AT2G23148, AT2G23160, AT2G23171, AT2G23200, AT2G23210, AT2G23230, AT2G23270, AT2G23300, AT2G23330, AT2G23360, AT2G23390, AT2G23400, AT2G23450, AT2G23500, AT2G23530,
AT2G23540, AT2G23673, AT2G23680, AT2G23690, AT2G23700, AT2G23755, AT2G23780, AT2G23808, AT2G23820, AT2G23834, AT2G23840, AT2G23860, AT2G23870, AT2G23890, AT2G23900, AT2G23910, AT2G23945, AT2G23950, AT2G24020, AT2G24040, AT2G24060, AT2G24110, AT2G24130, AT2G24140, AT2G24165,
AT2G24170, AT2G24205, AT2G24230, AT2G24240, AT2G24250, AT2G24255, AT2G24280, AT2G24310, AT2G24330, AT2G24340, AT2G24370, AT2G24395, AT2G24420, AT2G24440, AT2G24470, AT2G24480, AT2G24510, AT2G24530, AT2G24545, AT2G24560, AT2G24592, AT2G24615, AT2G24617, AT2G24620, AT2G24625,
AT2G24645, AT2G24650, AT2G24660, AT2G24680, AT2G24681, AT2G24692, AT2G24693, AT2G24696, AT2G24700, AT2G24748, AT2G24750, AT2G24761, AT2G24791, AT2G24800, AT2G24810, AT2G24830, AT2G24930, AT2G24960, AT2G25010, AT2G25100, AT2G25130, AT2G25150, AT2G25185, AT2G25220, AT2G25250,
AT2G25270, AT2G25280, AT2G25310, AT2G25312, AT2G25330, AT2G25350, AT2G25355, AT2G25370, AT2G25420, AT2G25430, AT2G25460, AT2G25480, AT2G25482, AT2G25520, AT2G25530, AT2G25565, AT2G25590, AT2G25605, AT2G25610, AT2G25640, AT2G25650, AT2G25697, AT2G25720, AT2G25730, AT2G25740,
AT2G25760, AT2G25770, AT2G25780, AT2G25800, AT2G25890, AT2G25910, AT2G25920, AT2G25964, AT2G25970, AT2G26030, AT2G26050, AT2G26090, AT2G26100, AT2G26130, AT2G26135, AT2G26160, AT2G26190, AT2G26230, AT2G26267, AT2G26340, AT2G26360, AT2G26370, AT2G26380, AT2G26450, AT2G26470,
AT2G26500, AT2G26620, AT2G26680, AT2G26692, AT2G26695, AT2G26720, AT2G26730, AT2G26780, AT2G26790, AT2G26800, AT2G26840, AT2G26860, AT2G26865, AT2G26882, AT2G26920, AT2G26940, AT2G26970, AT2G27060, AT2G27080, AT2G27130, AT2G27140, AT2G27160, AT2G27180, AT2G27200, AT2G27228,
AT2G27229, AT2G27240, AT2G27260, AT2G27270, AT2G27285, AT2G27290, AT2G27310, AT2G27360, AT2G27389, AT2G27402, AT2G27410, AT2G27420, AT2G27460, AT2G27500, AT2G27520, AT2G27535, AT2G27560, AT2G27580, AT2G27630, AT2G27660, AT2G27680, AT2G27700, AT2G27775, AT2G27790, AT2G27800,
AT2G27830, AT2G27850, AT2G27900, AT2G27935, AT2G27940, AT2G27950, AT2G27980, AT2G28060, AT2G28080, AT2G28085, AT2G28090, AT2G28105, AT2G28130, AT2G28200, AT2G28220, AT2G28240, AT2G28270, AT2G28280, AT2G28320, AT2G28330, AT2G28370, AT2G28390, AT2G28400, AT2G28401, AT2G28426,
AT2G28440, AT2G28450, AT2G28460, AT2G28480, AT2G28490, AT2G28510, AT2G28540, AT2G28570, AT2G28580, AT2G28590, AT2G28600, AT2G28605, AT2G28620, AT2G28625, AT2G28660, AT2G28680, AT2G28690, AT2G28710, AT2G28720, AT2G28725, AT2G28730, AT2G28755, AT2G28780, AT2G28790, AT2G28870,
AT2G28920, AT2G28940, AT2G28960, AT2G28970, AT2G28980, AT2G29000, AT2G29020, AT2G29030, AT2G29040, AT2G29065, AT2G29160, AT2G29340, AT2G29370, AT2G29430, AT2G29520, AT2G29590, AT2G29600, AT2G29610, AT2G29654, AT2G29660, AT2G29670, AT2G29679, AT2G29770, AT2G29780, AT2G29790,
AT2G29800, AT2G29820, AT2G29830, AT2G29930, AT2G29970, AT2G30020, AT2G30032, AT2G30060, AT2G30090, AT2G30100, AT2G30150, AT2G30160, AT2G30190, AT2G30230, AT2G30300, AT2G30310, AT2G30320, AT2G30350, AT2G30362, AT2G30380, AT2G30430, AT2G30450, AT2G30505, AT2G30530, AT2G30550,
AT2G30560, AT2G30615, AT2G30620, AT2G30660, AT2G30670, AT2G30680, AT2G30695, AT2G30710, AT2G30720, AT2G30740, AT2G30830, AT2G30840, AT2G30930, AT2G30933, AT2G30940, AT2G31018, AT2G31080, AT2G31110, AT2G31150, AT2G31210, AT2G31215, AT2G31218, AT2G31240, AT2G31271, AT2G31345,
AT2G31370, AT2G31390, AT2G31410, AT2G31425, AT2G31432, AT2G31460, AT2G31550, AT2G31560, AT2G31580, AT2G31590, AT2G31600, AT2G31625, AT2G31670, AT2G31700, AT2G31730, AT2G31740, AT2G31751, AT2G31790, AT2G31810, AT2G31820, AT2G31850, AT2G31902, AT2G31930, AT2G31981, AT2G31985,
AT2G31990, AT2G32000, AT2G32020, AT2G32030, AT2G32040, AT2G32050, AT2G32070, AT2G32090, AT2G32130, AT2G32150, AT2G32170, AT2G32179, AT2G32210, AT2G32280, AT2G32295, AT2G32310, AT2G32340, AT2G32350, AT2G32360, AT2G32415, AT2G32430, AT2G32470, AT2G32487, AT2G32520, AT2G32630,
AT2G32710, AT2G32750, AT2G32760, AT2G32790, AT2G32820, AT2G32840, AT2G32870, AT2G32880, AT2G32885, AT2G32905, AT2G32910, AT2G32970, AT2G33010, AT2G33051, AT2G33090, AT2G33140, AT2G33160, AT2G33170, AT2G33180, AT2G33190, AT2G33250, AT2G33255, AT2G33280, AT2G33300, AT2G33350,
AT2G33360, AT2G33370, AT2G33390, AT2G33400, AT2G33420, AT2G33430, AT2G33435, AT2G33490, AT2G33520, AT2G33550, AT2G33585, AT2G33630, AT2G33640, AT2G33650, AT2G33680, AT2G33705, AT2G33707, AT2G33760, AT2G33830, AT2G33840, AT2G33847, AT2G33850, AT2G33855, AT2G33890, AT2G33940,
AT2G33970, AT2G34000, AT2G34010, AT2G34040, AT2G34080, AT2G34150, AT2G34190, AT2G34230, AT2G34270, AT2G34315, AT2G34340, AT2G34350, AT2G34355, AT2G34360, AT2G34370, AT2G34400, AT2G34510, AT2G34580, AT2G34590, AT2G34655, AT2G34670, AT2G34700, AT2G34730, AT2G34740, AT2G34760,
AT2G34800, AT2G34810, AT2G34820, AT2G34890, AT2G34930, AT2G34950, AT2G34985, AT2G34990, AT2G35030, AT2G35040, AT2G35050, AT2G35075, AT2G35130, AT2G35140, AT2G35155, AT2G35180, AT2G35200, AT2G35260, AT2G35290, AT2G35330, AT2G35345, AT2G35380, AT2G35420, AT2G35460, AT2G35470,
AT2G35585, AT2G35590, AT2G35612, AT2G35613, AT2G35615, AT2G35640, AT2G35730, AT2G35744, AT2G35747, AT2G35765, AT2G35795, AT2G35810, AT2G35820, AT2G35840, AT2G35850, AT2G35859, AT2G35880, AT2G35910, AT2G35920, AT2G35945, AT2G36040, AT2G36090, AT2G36145, AT2G36170, AT2G36210,
AT2G36261, AT2G36290, AT2G36320, AT2G36360, AT2G36370, AT2G36402, AT2G36410, AT2G36470, AT2G36485, AT2G36500, AT2G36520, AT2G36550, AT2G36560, AT2G36570, AT2G36580, AT2G36600, AT2G36670, AT2G36680, AT2G36695, AT2G36700, AT2G36720, AT2G36724, AT2G36730, AT2G36810, AT2G36835,
AT2G36854, AT2G36860, AT2G36895, AT2G36916, AT2G36920, AT2G36930, AT2G36980, AT2G37020, AT2G37050, AT2G37070, AT2G37130, AT2G37140, AT2G37150, AT2G37160, AT2G37190, AT2G37195, AT2G37200, AT2G37220, AT2G37230, AT2G37290, AT2G37310, AT2G37370, AT2G37470, AT2G37478, AT2G37480,
AT2G37520, AT2G37555, AT2G37585, AT2G37600, AT2G37610, AT2G37650, AT2G37660, AT2G37690, AT2G37700, AT2G37730, AT2G37750, AT2G37780, AT2G37800, AT2G37820, AT2G37830, AT2G37840, AT2G37870, AT2G37880, AT2G37890, AT2G37900, AT2G37930, AT2G37950, AT2G37960, AT2G37980, AT2G37990,
AT2G38000, AT2G38070, AT2G38090, AT2G38100, AT2G38150, AT2G38152, AT2G38160, AT2G38180, AT2G38255, AT2G38304, AT2G38330, AT2G38365, AT2G38370, AT2G38390, AT2G38410, AT2G38430, AT2G38450, AT2G38480, AT2G38500, AT2G38646, AT2G38680, AT2G38730, AT2G38740, AT2G38780, AT2G38830,
AT2G38840, AT2G38870, AT2G38890, AT2G38900, AT2G38980, AT2G38995, AT2G39210, AT2G39240, AT2G39280, AT2G39360, AT2G39400, AT2G39410, AT2G39430, AT2G39445, AT2G39518, AT2G39530, AT2G39540, AT2G39580, AT2G39590, AT2G39620, AT2G39630, AT2G39640, AT2G39650, AT2G39670, AT2G39690,
AT2G39710, AT2G39790, AT2G39851, AT2G39860, AT2G39865, AT2G39870, AT2G39975, AT2G39980, AT2G40004, AT2G40008, AT2G40010, AT2G40081, AT2G40095, AT2G40110, AT2G40116, AT2G40120, AT2G40130, AT2G40200, AT2G40230, AT2G40250, AT2G40270, AT2G40280, AT2G40290, AT2G40316, AT2G40350,
AT2G40360, AT2G40400, AT2G40420, AT2G40430, AT2G40450, AT2G40460, AT2G40480, AT2G40520, AT2G40530, AT2G40560, AT2G40600, AT2G40620, AT2G40640, AT2G40660, AT2G40720, AT2G40745, AT2G40815, AT2G40820, AT2G40920, AT2G40925, AT2G40960, AT2G40990, AT2G41000, AT2G41020, AT2G41040,
AT2G41060, AT2G41082, AT2G41160, AT2G41170, AT2G41178, AT2G41190, AT2G41225, AT2G41233, AT2G41250, AT2G41330, AT2G41360, AT2G41380, AT2G41390, AT2G41410, AT2G41470, AT2G41473, AT2G41475, AT2G41480, AT2G41550, AT2G41600, AT2G41610, AT2G41640, AT2G41670, AT2G41710, AT2G41730,
AT2G41750, AT2G41770, AT2G41790, AT2G41810, AT2G41820, AT2G41830, AT2G41835, AT2G41870, AT2G41890, AT2G41905, AT2G41930, AT2G41945, AT2G41970, AT2G41980, AT2G42020, AT2G42050, AT2G42060, AT2G42110, AT2G42140, AT2G42150, AT2G42190, AT2G42290, AT2G42300, AT2G42310, AT2G42320,
AT2G42330, AT2G42340, AT2G42365, AT2G42390, AT2G42420, AT2G42425, AT2G42450, AT2G42460, AT2G42470, AT2G42490, AT2G42520, AT2G42550, AT2G42660, AT2G42670, AT2G42700, AT2G42710, AT2G42730, AT2G42750, AT2G42780, AT2G42835, AT2G42860, AT2G42885, AT2G42900, AT2G42910, AT2G42920,
AT2G42930, AT2G42960, AT2G42980, AT2G42990, AT2G43030, AT2G43090, AT2G43110, AT2G43120, AT2G43140, AT2G43150, AT2G43180, AT2G43210, AT2G43220, AT2G43230, AT2G43235, AT2G43240, AT2G43250, AT2G43260, AT2G43261, AT2G43270, AT2G43280, AT2G43300, AT2G43310, AT2G43340, AT2G43371,
AT2G43375, AT2G43386, AT2G43440, AT2G43490, AT2G43530, AT2G43580, AT2G43590, AT2G43600, AT2G43620, AT2G43720, AT2G43740, AT2G43745, AT2G43795, AT2G43800, AT2G43850, AT2G43865, AT2G43870, AT2G43880, AT2G43890, AT2G43960, AT2G43990, AT2G44030, AT2G44040, AT2G44065, AT2G44070,
AT2G44130, AT2G44198, AT2G44200, AT2G44210, AT2G44220, AT2G44230, AT2G44240, AT2G44250, AT2G44260, AT2G44304, AT2G44420, AT2G44430, AT2G44500, AT2G44510, AT2G44530, AT2G44578, AT2G44580, AT2G44600, AT2G44630, AT2G44660, AT2G44700, AT2G44710, AT2G44730, AT2G44735, AT2G44760,
AT2G44780, AT2G44798, AT2G44820, AT2G44870, AT2G44920, AT2G44925, AT2G44930, AT2G44940, AT2G44970, AT2G45010, AT2G45040, AT2G45060, AT2G45135, AT2G45161, AT2G45220, AT2G45340, AT2G45360, AT2G45403, AT2G45406, AT2G45412, AT2G45434, AT2G45460, AT2G45500, AT2G45540, AT2G45600,
AT2G45610, AT2G45630, AT2G45670, AT2G45685, AT2G45695, AT2G45720, AT2G45730, AT2G45750, AT2G45780, AT2G45820, AT2G45840, AT2G45860, AT2G45870, AT2G45910, AT2G46000, AT2G46040, AT2G46050, AT2G46060, AT2G46120, AT2G46140, AT2G46160, AT2G46170, AT2G46220, AT2G46290, AT2G46375,
AT2G46380, AT2G46420, AT2G46490, AT2G46495, AT2G46535, AT2G46550, AT2G46560, AT2G46600, AT2G46620, AT2G46662, AT2G46670, AT2G46690, AT2G46780, AT2G46787, AT2G46850, AT2G46900, AT2G46910, AT2G46915, AT2G46940, AT2G47050, AT2G47090, AT2G47115, AT2G47120, AT2G47150, AT2G47200,
AT2G47280, AT2G47310, AT2G47360, AT2G47370, AT2G47380, AT2G47410, AT2G47500, AT2G47530, AT2G47550, AT2G47560, AT2G47610, AT2G47630, AT2G47640, AT2G47670, AT2G47720, AT2G47740, AT2G47780, AT2G47790, AT2G47830, AT2G47870, AT2G47880, AT2G47970, AT2G48030, AT2G48060, AT2G48090,
AT2G48130, AT3G01015, AT3G01060, AT3G01085, AT3G01175, AT3G01230, AT3G01240, AT3G01260, AT3G01270, AT3G01311, AT3G01322, AT3G01325, AT3G01345, AT3G01350, AT3G01360, AT3G01410, AT3G01430, AT3G01450, AT3G01472, AT3G01490, AT3G01513, AT3G01570, AT3G01590, AT3G01660, AT3G01705,
AT3G01710, AT3G01760, AT3G01810, AT3G01830, AT3G01860, AT3G01930, AT3G01950, AT3G01960, AT3G01961, AT3G02010, AT3G02030, AT3G02060, AT3G02070, AT3G02100, AT3G02120, AT3G02125, AT3G02200, AT3G02220, AT3G02250, AT3G02280, AT3G02290, AT3G02300, AT3G02330, AT3G02430, AT3G02500,
AT3G02510, AT3G02560, AT3G02590, AT3G02610, AT3G02620, AT3G02640, AT3G02645, AT3G02650, AT3G02670, AT3G02715, AT3G02740, AT3G02750, AT3G02790, AT3G02840, AT3G02860, AT3G02880, AT3G02890, AT3G02900, AT3G02910, AT3G02930, AT3G02960, AT3G03000, AT3G03010, AT3G03030, AT3G03040,
AT3G03060, AT3G03080, AT3G03130, AT3G03240, AT3G03270, AT3G03290, AT3G03305, AT3G03320, AT3G03341, AT3G03350, AT3G03360, AT3G03370, AT3G03400, AT3G03420, AT3G03430, AT3G03440, AT3G03550, AT3G03570, AT3G03580, AT3G03610, AT3G03620, AT3G03626, AT3G03670, AT3G03680, AT3G03773,
AT3G03776, AT3G03790, AT3G03852, AT3G03855, AT3G03870, AT3G03880, AT3G03890, AT3G03920, AT3G03930, AT3G03960, AT3G03990, AT3G04000, AT3G04010, AT3G04020, AT3G04130, AT3G04140, AT3G04150, AT3G04160, AT3G04200, AT3G04220, AT3G04230, AT3G04270, AT3G04300, AT3G04320, AT3G04350,
AT3G04360, AT3G04440, AT3G04490, AT3G04500, AT3G04550, AT3G04590, AT3G04640, AT3G04660, AT3G04715, AT3G04750, AT3G04840, AT3G04850, AT3G04855, AT3G04903, AT3G04920, AT3G04930, AT3G04960, AT3G04970, AT3G04980, AT3G04990, AT3G04997, AT3G05050, AT3G05080, AT3G05100, AT3G05130
